Organism: Homo sapiens
Source: CellMarker 2.0
Tissue: Kidney
Condition: Kidney cancer

Marker genes (1):
- S100A1 (S100 calcium binding protein A1): reported as S100; experiment (PMID 32586940)

Cell type: Dendritic cell, Kidney, Kidney cancer
Cell Ontology: CL:0000451
Papers: Macrophage HIF-1α Is an Independent Prognostic Indicator in Kidney Cancer. Clinical cancer research : an official journal of the American Association for 2020 (PMID 32586940)
